GO term: programmed necrotic cell death
Species: Sus scrofa
Database: Gene Ontology annotations
Description: A necrotic cell death process that results from the activation of endogenous cellular processes, such as signaling involving death domain receptors or Toll-like receptors.
Identifier: GO:0097300
Synonyms: programmed cell death by necrosis
Parent terms: is a programmed cell death
Child terms with annotated genes: necroptotic process (14); regulation of mitochondrial membrane permeability involved in programmed necrotic cell death (2)
Aspect: biological process
Evidence codes: IEA electronic annotation

Genes annotated directly (3):
- RIPK1 (receptor interacting serine/threonine kinase 1): involved in, IEA
- NINJ1 (ninjurin 1): involved in, IEA
- RIPK3 (receptor interacting serine/threonine kinase 3): involved in, IEA

Further genes annotated to more specific terms (14):
ALKBH7, BIRC2, CYLD, FAS, FASLG, IPMK, ITPK1, MLKL, PGAM5, PPIF, TLR3, TNF, TRPM7, ZBP1
